Organism: Homo sapiens
Source: Enrichr library lncHUB lncRNA Co-Expression
Set type: genes whose expression correlates most with the named gene across public RNA-seq samples
Resource: https://amp.pharm.mssm.edu/lnchub/

Genes (100):
ACVR2B, AGPAT4, ARHGAP22, ARL14EPL, ASTN1, ATCAY, BEND6, BEX1, C13orf42, CATSPERQ, CCDC141, CCDC81, CCKBR, CDH2, CDHR1, CER1, CLIP2, CRMP1, CYP26A1, DENND2A, DGKK, DPP6, EGFLAM, ELAVL3, EOMES,
ERBB4, FAM219A, FGF17, FGF5, FSD1L, FSHR, FZD5, GDI1, GNG2, GPR162, GPSM2, GSC, HAS2, HESX1, KCNK12, KCTD17, KHDRBS3, LEFTY2, LIN28A, LMNTD1, LRRN3, MAGEB17, MAGED4B, MIXL1, MSANTD4,
MYH15, NCR1, NIM1K, NODAL, OR10A5, OR14C36, OR2M7, OR2T4, OR51Q1, OR52A1, OTX2, PCBP4, PCDHGA1, PCDHGA10, PCDHGA11, PCDHGA12, PCDHGA4, PCDHGA6, PCDHGA7, PCDHGA8, PCDHGA9, PCDHGB2, PCDHGB3, PCDHGB6, PCDHGB7,
PCDHGC4, PCDHGC5, PIK3R5, PLCB4, PLSCR2, PRRT1B, PRTG, RADIL, RASL10B, REEP2, RGMB, RNF112, SLC2A14, SLC2A3, SPIN2A, STARD6, SV2A, SYT11, TCEAL7, TRPC7, TUBA1A, VMA21, VRTN, ZC4H2, ZIC3

Gene list: LINC01846
